inositol phosphate metabolic process
Homo sapiens, miEAA, miRPathDB GO Biological process mature

microRNAs (2):
hsa-miR-153-3p, hsa-miR-8053
